Voltage-gated potassium channel Kv2.2 (KCNB2)
Therapeutic Target Database, literature-reported target

Gene: KCNB2
Synonyms: Voltage-gated potassium channel subunit Kv2.2; Potassium voltage-gated channel subfamily B member 2
Class: Voltage-gated ion channel
Function: Voltage-gated potassium channel that mediates transmembrane potassium transport in excitable membranes, primarily in the brain and smooth muscle cells. Channels open or close in response to the voltage difference across the membrane, letting potassium ions pass in accordance with their electrochemical gradient. Homotetrameric channels mediate a delayed-rectifier voltage-dependent outward potassium current that display rapid activation and slow inactivation in response to membrane depolarization. Can form functional homotetrameric and heterotetrameric channels that contain variable proportions of KCNB1; channel properties depend on the type of alpha subunits that are part of the channel. Can also form functional heterotetrameric channels with other alpha subunits that are non-conducting when expressed alone, such as KCNS1 and KCNS2, creating a functionally diverse range of channel complexes. In vivo, membranes probably contain a mixture of heteromeric potassium channel complexes, making it difficult to assign currents observed in intact tissues to any particular potassium channel family member. Contributes to the delayed-rectifier voltage-gated potassium current in cortical pyramidal neurons and smooth muscle cells.

Drugs by highest clinical status
Investigative: RY796 (inhibitor (gating inhibitor)); [14C]TEA (blocker (channel blocker))
